Pathway: Circadian clock
Species: Rattus norvegicus
Database: Reactome, Enrichment Map gene sets
Identifier: R-RNO-9909396.1
Note: members projected from human orthologs

Genes (39):
- Ubc (ubiquitin C)
- Per3 (period circadian regulator 3)
- Psmb1 (proteasome 20S subunit beta 1)
- Ubbl1 (ubiquitin B like 1)
- Psmc2 (proteasome 26S subunit, ATPase 2)
- Psmb7 (proteasome 20S subunit beta 7)
- Psmc5 (proteasome 26S subunit, ATPase 5)
- Psmd1 (proteasome 26S subunit, non-ATPase 1)
- Rps27a (ribosomal protein S27a)
- Psmc6 (proteasome 26S subunit, ATPase 6)
- Psmd13 (proteasome 26S subunit, non-ATPase 13)
- Psmc4 (proteasome 26S subunit, ATPase 4)
- Psmc1 (proteasome 26S subunit, ATPase 1)
- Psma1 (proteasome 20S subunit alpha 1)
- Psma3 (proteasome 20S subunit alpha 3)
- Psmd8 (proteasome 26S subunit, non-ATPase 8)
- Ubb (ubiquitin B)
- Per1 (period circadian regulator 1)
- Per2 (period circadian regulator 2)
- Psmd11 (proteasome 26S subunit, non-ATPase 11)
- Psmb4 (proteasome 20S subunit beta 4)
- Psmb6 (proteasome 20S subunit beta 6)
- Psmd3 (proteasome 26S subunit, non-ATPase 3)
- Adrm1 (ADRM1 26S proteasome ubiquitin receptor)
- Psma6 (proteasome 20S subunit alpha 6)
- Psma4 (proteasome 20S subunit alpha 4)
- Psmd2 (proteasome 26S subunit ubiquitin receptor, non-ATPase 2)
- Psmd7 (proteasome 26S subunit, non-ATPase 7)
- Psmb5 (proteasome 20S subunit beta 5)
- Psmb2 (proteasome 20S subunit beta 2)
- Psma7 (proteasome 20S subunit alpha 7)
- Psmd6 (proteasome 26S subunit, non-ATPase 6)
- Psmc3 (proteasome 26S subunit, ATPase 3)
- Psmd12 (proteasome 26S subunit, non-ATPase 12)
- Psmd14 (proteasome 26S subunit, non-ATPase 14)
- Psma2 (proteasome 20S subunit alpha 2)
- Psmb3 (proteasome 20S subunit beta 3)
- Psmb6l1 (proteasome 20S subunit beta 6 like 1)
- Psma5 (proteasome 20S subunit alpha 5)
